carbohydrate derivative biosynthetic process (GO:1901137)
Caenorhabditis elegans, WormEnrichr library Coexpression Predicted GO Biological Process 2018

Set type: genes predicted for the term from their co-expression with genes already linked to it

Genes (200):
lin-53, patr-1, F40F8.1, zipt-11, rpn-6.1, B0041.5, C27F2.10, nasp-2, app-1, mett-10, prps-1, eri-1, F56D2.2, slc-17.2, chup-1, zen-4, zfp-2, lmn-1, hira-1, lab-1, plrg-1, flh-1, F52B5.2, usp28, cyy-1,
catp-8, csn-3, mel-26, pink-1, sut-6, erl-1, usip-1, marc-3, stt-3, fzy-1, ZK524.4, zif-1, zipt-2.4, pcn-1, tut-2, T16G12.6, lag-1, capg-2, C55B6.1, mogs-1, samp-1, gon-14, lid-1, akt-1, pir-1,
pafo-1, lrr-1, sun-1, cec-3, fem-3, fzo-1, F44B9.8, hrdl-1, zyg-11, aph-1, san-1, F19B6.1, gro-1, puf-6, smn-1, bath-41, ifet-1, rpn-5, cutc-1, npp-19, toe-2, rsa-1, nepr-1, vps-39, sel-10,
vps-41, ribo-1, gpd-1, acl-11, ntp-1, mcm-4, gpaa-1, rad-8, ire-1, npp-22, czw-1, ubc-7, ify-1, ctf-8, bath-42, psf-1, crml-1, let-92, vrk-1, pam-1, ostb-1, rad-23, rpt-2, mom-2, amx-1,
tftc-3, imb-2, C47E12.2, tsp-12, sws-1, fbxl-2, F56F11.4, tbc-2, hsr-9, cdd-2, cdk-1, pash-1, got-2.1, imp-3, rad-51, pdk-1, wdfy-2, ape-1, prp-18, rpa-1, spt-16, pigv-1, mre-11, mec-15, algn-12,
vps-26, gad-1, air-1, meg-4, wdr-5.1, ufd-3, rfc-4, ssup-72, adm-4, rbbp-5, thk-1, gphr-1, let-721, prx-19, mig-32, cpna-3, paa-1, meg-3, C11D2.4, meg-2, nrde-4, chn-1, gld-3, npp-5, cfp-1,
spr-2, cup-5, mans-4, imp-1, drp-1, rpt-3, ergo-1, plk-1, pgap-1, pgs-1, row-1, mig-5, C27H6.9, dhhc-3, mex-6, npp-10, usp-46, tbg-1, rpn-9, nfyc-1, pbs-7, zipt-1, rnh-2, mdt-6, cyb-2.2,
F40F8.11, C17G10.1, mans-1, edc-3, mes-1, rars-2, pos-1, him-17, ubq-1, tba-1, pfd-6, hop-1, mcm-7, tbp-1, F13H10.3, eif-2A, pak-2, cogc-5, gna-2, spn-4, ech-1.2, pold-1, pfkb-1.1, aos-1, meg-1
